# Leptin influence on immune response

Organism: Homo sapiens
Source: Enrichr library BioPlanet 2019
Set type: genes taking part in a curated pathway
Resource: https://tripod.nih.gov/bioplanet/

Genes (110):
ABCA1, ACAT1, AIMP1, ALCAM, ALOX5AP, ANGPTL1, AOX1, AZGP1, BANF1, BATF, BCL2, BDKRB1, BGLAP, BST1, C2, CAMLG, CCL18, CCL19, CCL2, CCL26, CCL4, CCL5, CCR1, CCR2, CCR7,
CCRL2, CD36, CD38, CD3D, CD3E, CD4, CD79A, CD79B, CD80, CEACAM1, COL1A1, COL1A2, CPT1A, CRP, CSF3R, CTSS, CX3CL1, CX3CR1, CXCL1, CXCL16, CXCR4, EDN1, FCER1G, FCGR2B, FCMR,
FCN2, FOS, FPR1, GHSR, IFIT2, IFNAR1, IFNG, IL13, IL15, IL16, IL1B, IL1RAP, IL1RN, IL2RA, IL6, IL7R, IRF2, IRF8, ITGAM, ITGAX, ITGB3, JCHAIN, LIF, LIFR, LTB,
LYZ, MMP2, MMP9, MNDA, MUC5AC, MUC5B, NCF2, NCF4, NFKB1, OAS2, PF4, PPARG, PPBP, PRF1, PTAFR, SELL, SELP, SNCA, SOCS3, SOCS4, STAR, TAC1, TFRC, TIMP1, TLR8,
TNF, TNFRSF11B, TNFRSF8, TNFSF10, TNFSF11, TNFSF12, TRA, VEGFA, VTN, XCL1
